Organism: Pseudomonas aeruginosa PAO1
Source: Gene Ontology annotations
Aspect: molecular function
Evidence codes: IBA biological aspect of ancestor; IEA electronic annotation

Genes annotated directly (1):
- pgpA: enables, IEA; IBA

GO term: phosphatidylglycerophosphatase activity
Catalysis of the reaction: phosphatidylglycerophosphate + H2O = phosphatidylglycerol + phosphate.
Identifier: GO:0008962
Parent terms: is a phosphatase activity
